Therapeutic Target Database, clinical trial target

Drugs by highest clinical status
Phase 3: Beloranib (inhibitor); D-Methionine (inhibitor)
Phase 2: ZGN-1061
Phase 1: M8891 (inhibitor); SDX-7320 (inhibitor); PPI-2458 (inhibitor)
Discontinued in Phase 2: TNP-470 (inhibitor)
Investigative: 2-(phenylsulfonamido)-5-propylbenzoic acid (inhibitor); 5-p-Tolyl-1H-[1,2,3]triazole (inhibitor); A-357300 (inhibitor); 5-chloro-2-(pyridin-2-yl)-1H-benzo[d]imidazole (inhibitor); Ovalicin (inhibitor); 3-anilino-5-benzylthio-1,2,4-triazole (inhibitor); 3,5,6,8-Tetramethyl-N-Methyl Phenanthrolinium (inhibitor); 5-methyl-2-(phenylsulfonamido)benzoic acid (inhibitor); 5-fluoro-2-(pyridin-2-yl)-1H-benzo[d]imidazole (inhibitor); 2-(pyridin-2-yl)-1H-imidazo[4,5-c]pyridine (inhibitor); Fumagillin (binder); 5-butyl-2-(phenylsulfonamido)benzoic acid (inhibitor); 2-(thiazol-4-yl)-1H-benzo[d]imidazol-5-amine (inhibitor); 5-methyl-2-(pyridin-2-yl)-1H-benzo[d]imidazole (inhibitor); OXYQUINOLINE (inhibitor); 2-(phenylsulfonamido)-1-naphthoic acid (inhibitor); 3,5-dimethyl-2-(phenylsulfonamido)benzoic acid (inhibitor); 5-bromo-2-(4-chlorophenylsulfonamido)benzoic acid (inhibitor); 2-(pyridin-2-yl)-1H-benzo[d]imidazole (inhibitor); 2-(pyridin-2-yl)-1H-benzo[d]imidazol-5-amine (inhibitor); XMT-1191 (inhibitor); 2-(4-fluorophenylsulfonamido)-1-naphthoic acid (inhibitor); 5-ethyl-2-(phenylsulfonamido)benzoic acid (inhibitor); 2-Methyl-2-Propanol (inhibitor)

Function: Cotranslationally removes the N-terminal methionine from nascent proteins. The N-terminal methionine is often cleaved when the second residue in the primary sequence is small and uncharged (Met-Ala-, Cys, Gly, Pro, Ser, Thr, or Val).
EC number: EC 3.4.11.18
Class: Peptidase
Synonyms: Peptidase M 2; P67eIF2; P67; MetAP 2; METAP2; Initiation factor 2 associated 67 kDa glycoprotein; (MetAP)-2
Gene: METAP2
Target: Methionine aminopeptidase 2 (METAP2)
